Gene set: Sideroblastic anemia X-linked
Species: Homo sapiens
Database: Enrichr library Rare Diseases GeneRIF ARCHS4 Predictions
Set type: genes associated with a disease
Resource: https://www.ncbi.nlm.nih.gov/gene/about-generif

Genes (200):
RSL1D1 GRPEL1 SDHB CNBP TFDP1 WDR3 AK2 EPB42 RMND5A SLC25A5 UBAC1 EIF4EBP1 NFE2 DLD SPTB ERMAP AIMP2 HAX1 ETFA UROD TFAM NME2 SNRPA1 FASTKD4 EIF2S1
MIS18A AFG3L2 GTPBP4 TALDO1 NGDN ADIPOR1 H2AC21 SDHD FEN1 GSPT1 OR2W3 NLE1 HBM TAF9 STRADB TMEM183A LYL1 HACL1 THOC3 MRPL16 RARS1 MRS2 MRPL11 IFRD2 BCL2L1
AMD1 GPATCH4 TAL1 IMPDH2 TIMCC ANK1 ILF2 DDX21 TRAP1 XK NOL11 COQ8A TESC BLVRB MPP1 HNRNPF NHP2 HMBS TSR1 PHB2 KLF1 MAF1 IARS1 RANBP1 RFC3
SLC25A39 PDHA1 RBBP7 NDUFAB1 SKA3 FXN IFIT1B LRPPRC ABCE1 PSMA5 WDR43 YBX3 TFRC GMPR PRDX3 CDC123 UQCRC1 ETF1 MRPL12 SNRPB CCT6A SLC25A15 SERBP1 GYPC KARS1
G3BP1 MCRS1 NUDT4P2 TIMM13 TSPO2 HSD17B10 PSMA3 LDHB CCT4 CCT7 STOML2 PRDX1 ZNF593 PDCD10 PCCB SF3A3 NARS1 RBM38 CSE1L TIMM8A NOLC1 CHCHD4 NPM3 FBXO7 DCAF12
MPC2 LYPLA1 WDR4 CDC6 PSMG1 UQCRFS1 CDC34 HSPD1 MTHFD1 TRIM58 MCM3 MRPL15 CCT3 FECH ATP5F1C DPAGT1 TLCD4 GNL3L MRPS34 PSMC2 CDK7 NOP58 HNRNPC CYCS PA2G4
RAN OSBP2 TUFM MRPL37 PHB1 HEMGN TOMM22 CCT5 CCT8 BCCIP GOT2 DKC1 KEL MSH2 VDAC2 ADSL GHITM DPH2 EXOSC3 TARS1 CPT2 BAG1 ATP5F1B ATP5MC1 AHSP
NCOA4 COPS3 GPN3 NME1 LARP4 CYC1 MDH2 NPM1 RNF10 MTHFD2 TIMM23 NUDT4B NOP16 UBB RCL1 HBQ1 GART GFUS MIMS2 NAA50 ISOC1 NDUFV2 TRIM10 C1QBP MCM5
